# abnormal nasal placode morphology

Organism: Mus musculus
Source: Mouse Genome Informatics, Mammalian Phenotype annotations of single-gene genotypes

any structural anomaly in the paired ectodermal placodes that come to lie in the bottom of the olfactory pits as the pits are deepened by the growth of the surrounding medial and lateral nasal processes; the nasal placode gives rise to the olfactory epithelium of the nose

Genes whose perturbation gives this phenotype (9):
- Chd7 (chromodomain helicase DNA binding protein 7): Chd7<Gt(S20-7E1)Sor>/Chd7<Gt(S20-7E1)Sor> PMID:21596839
- Foxg1 (forkhead box G1): Foxg1<tm1M>/Foxg1<tm1M> PMID:7605629
- Gli3 (GLI-Kruppel family member GLI3): Gli3<Xt>/Gli3<Xt> PMID:6049666
- Hes1 (hes family bHLH transcription factor 1): Hes1<tm1Fgu>/Hes1<tm1Fgu> PMID:10804175
- Hesx1 (homeobox gene expressed in ES cells): Hesx1<tm1Icar>/Hesx1<tm1Icar> PMID:9620767
- Hhex (hematopoietically expressed homeobox): Hhex<tm1Rbe>/Hhex<tm1Rbe> PMID:10804184
- Ptch1 (patched 1): Ptch1<wig>/Ptch1<wig> PMID:21305688
- Rdh10 (retinol dehydrogenase 10 (all-trans)): Rdh10<trex>/Rdh10<trex> PMID:21305688
- Wt (waltzer-type): Wt/Wt PMID:5814491

Further genes annotated to more specific terms (5):
Csk, Dkk1, Otx2, Pax6, Six3

Identifier: MP:0006292
Parent terms: is a abnormal respiratory system development; is a abnormal craniofacial development; is a abnormal olfactory system morphology
Child terms with annotated genes: absent nasal placodes (6)
